GO term: N-formyl peptide receptor activity
Species: Canis lupus familiaris
Database: Gene Ontology annotations
Description: Combining with an N-formyl peptide to initiate a change in cell activity.
Identifier: GO:0004982
Synonyms: Fmet-leu-phe receptor
Parent terms: is a G protein-coupled peptide receptor activity
Aspect: molecular function
Evidence codes: IBA biological aspect of ancestor; IEA electronic annotation

Genes annotated directly (1):
- FPR2 (formyl peptide receptor 2): enables, IBA; IEA
